intracellular non-membrane-bounded organelle
Homo sapiens, Harmonizome dataset LOCATE Predicted Protein Localization Annotations

Organized structure of distinctive morphology and function, not bounded by a lipid bilayer membrane and occurring within the cell. Includes ribosomes, the cytoskeleton and chromosomes. (Gene Ontology, GO_0043232)

Link: http://locate.imb.uq.edu.au/searchpages/HumanGO:0043232.shtml
Set type: cellular component
Association: protein-cellular component associations by sequence similarity to localization sequences
Measurement: association by computational motif search

Genes (25):
- ACTA1 (actin alpha 1, skeletal muscle)
- ACTA2 (actin alpha 2, smooth muscle)
- ACTB (actin beta)
- ACTBL2 (actin beta like 2)
- ACTC1 (actin alpha cardiac muscle 1)
- ACTG2 (actin gamma 2, smooth muscle)
- CA8 (carbonic anhydrase 8 (inactive))
- COPS8 (COP9 signalosome subunit 8)
- DAPK2 (death associated protein kinase 2)
- DYNLT1 (dynein light chain Tctex-type 1)
- HAO2 (hydroxyacid oxidase 2)
- MAP2K5 (mitogen-activated protein kinase kinase 5)
- MED6 (mediator complex subunit 6)
- MTFR2 (mitochondrial fission regulator 2)
- MYLIP (myosin regulatory light chain interacting protein)
- NFU1 (NFU1 iron-sulfur cluster scaffold)
- PCBP3 (poly(rC) binding protein 3)
- POLR1B (RNA polymerase I subunit B)
- PRTG (protogenin)
- PSMD5 (proteasome 26S subunit, non-ATPase 5)
- RAB11A (RAB11A, member RAS oncogene family)
- RAB11B (RAB11B, member RAS oncogene family)
- TRIP13 (thyroid hormone receptor interactor 13)
- UFSP2 (UFM1 specific peptidase 2)
- ZBP1 (Z-DNA binding protein 1)
